gossypol
Homo sapiens, Harmonizome dataset GeneRIF Biological Term Annotations

A polyphenol that has formula C30H30O8. (Chemical Entities of Biological Interest Ontology, CHEBI_28584)

Set type: biological term
Association: gene-biological term associations from literature-supported statements describing functions of genes
Measurement: association by literature curation

Genes (7):
- BCL2 (BCL2 apoptosis regulator)
- BCL2L1 (BCL2 like 1)
- CASP3 (caspase 3)
- CASP9 (caspase 9)
- GJA1 (gap junction protein alpha 1)
- SLC2A1 (solute carrier family 2 member 1)
- TP53 (tumor protein p53)
